mitochondrial complex II deficiency
Caenorhabditis elegans, Alliance of Genome Resources disease annotations

A mitochondrial metabolism disease characterized by a highly variable phenotype. Some patients have multisystem involvement of the brain, heart, muscle, liver, and kidneys resulting in death in infancy, whereas others have only isolated cardiac or muscle involvement with onset in adulthood and normal cognition. It has material basis in homozygous or compound heterozygous mutation in the nuclear-encoded SDHA gene on chromosome 5p, the nuclear-encoded SDHAF1 gene on chromosome 19q, or the nuclear-encoded SDHD gene on chromosome 11q23.

Identifier: DOID:0060537
Synonyms: isolated mitochondrial respiratory chain complex II deficiency; isolated succinate-coenzyme Q reductase deficiency; isolated succinate-CoQ reductase deficiency; isolated succinate-ubiquinone reductase deficiency; succinate CoQ reductase deficiency
Parent terms: is a mitochondrial metabolism disease
Evidence codes: IEA electronic annotation

Associated genes (5):
- F25H9.7 (Succinate dehydrogenase assembly factor 3): implicated via orthology, IEA based on SDH7 (Sce)
- sdha-1 (Succinate dehydrogenase): implicated via orthology, IEA based on SDH1 (Sce), SDHA (Hsa), SdhA (Dme)
- sdha-2 (Succinate dehydrogenase): implicated via orthology, IEA based on SDH1 (Sce), SDHA (Hsa), SdhA (Dme)
- sdhb-1 (Succinate dehydrogenase): implicated via orthology, IEA based on SDHB (Hsa), SdhB (Dme)
- sdhd-1 (Putative succinate dehydrogenase): implicated via orthology, IEA based on SDH4 (Sce), SDHD (Hsa)
